how progesterone initiates the oocyte maturation
Homo sapiens, Harmonizome dataset Biocarta Pathways

Link: http://cgap.nci.nih.gov/Pathways/BioCarta/h_mPRPathway
Set type: pathway
Association: protein-pathway associations from curated pathways
Measurement: association by literature curation

Genes (23):
- ADCY1 (adenylate cyclase 1)
- CAP1 (cyclase associated actin cytoskeleton regulatory protein 1)
- CCNB1 (cyclin B1)
- CDC25C (cell division cycle 25C)
- CDK1 (cyclin dependent kinase 1)
- GNAI1 (G protein subunit alpha i1)
- GNAS (GNAS complex locus)
- GNB1 (G protein subunit beta 1)
- GNGT1 (G protein subunit gamma transducin 1)
- HRAS (HRas proto-oncogene, GTPase)
- MAPK1 (mitogen-activated protein kinase 1)
- MAPK3 (mitogen-activated protein kinase 3)
- MYT1 (myelin transcription factor 1)
- PAQR5 (progestin and adipoQ receptor family member 5)
- PGR (progesterone receptor)
- PIN1 (peptidylprolyl cis/trans isomerase, NIMA-interacting 1)
- PRKACB (protein kinase cAMP-activated catalytic subunit beta)
- PRKACG (protein kinase cAMP-activated catalytic subunit gamma)
- PRKAR1A (protein kinase cAMP-dependent type I regulatory subunit alpha)
- PRKAR1B (protein kinase cAMP-dependent type I regulatory subunit beta)
- PRKAR2A (protein kinase cAMP-dependent type II regulatory subunit alpha)
- PRKAR2B (protein kinase cAMP-dependent type II regulatory subunit beta)
- SRC (SRC proto-oncogene, non-receptor tyrosine kinase)
